CAP1 - Respiratory System
Homo sapiens, Enrichr library HuBMAP ASCTplusB augmented 2022

Set type: marker genes of a cell type
Resource: https://hubmapconsortium.github.io/ccf-asct-reporter/

Genes (104):
EXO1, SHCBP1, SLC6A1, PLK4, ACKR1, COX4I2, KCNK17, CCNB1, CLDN5, ERG, RAMP2, FCN3, CLEC1A, MCM4, SPAG5, SELP, CDC6, CCNB2, CDC45, CD34, CDH5, KIF4A, CDCA2, GJA5, APLNR,
CLEC14A, PLVAP, FHL5, GINS1, ZWINT, BCL6B, ROBO4, SKA3, EFCC1, KIF20A, PBK, ADGRF5, ORC1, PCDH17, NOTCH4, CCL21, WDHD1, NUF2, MCM10, SPARCL1, EGFL6, EMCN, DIPK2B, CEP55, CDCA8,
VWF, RAD51AP1, CCM2L, CCL14, PRC1, GJA4, GPIHBP1, DEPDC1B, LYVE1, NCAPG, ECSCR, CKAP2L, SFTPA1, CPA3, NCAPH, HMMR, SFTPB, UHRF1, C7, DTL, KIF11, CDCA5, DPT, CTSG, IL7R,
NCAPG2, KIF23, CYYR1, KIF15, DDIAS, KIFC1, KIF2C, SFTPA2, DLGAP5, ARHGEF15, COL6A5, REM1, MYCT1, TPX2, TDRD10, ADAMTSL2, ARHGAP11A, TMEM273, TIE1, MMRN1, CDCA3, RAMP3, CENPA, GIMAP8, BUB1,
TPSB2, RRM2, KCNA5, CD93
